ZNF576 (zinc finger protein 576)
Homo sapiens, ChEA3 tissue library, adipose

Content: genes co-expressed with the factor in samples of this tissue

Co-expressed genes (300):
SPAG7, LENG1, SNRPD2, MRPL17, WDR83, PEX11G, LIPT2, MRPL53, DDRGK1, TEX264, EXOSC5, STRA13, KEAP1, RFXANK, PRMT1, ATOX1, SWSAP1, MRPS22, LAMTOR2, CHCHD6, TMED1, UQCRC1, LRRC23, HEXIM2, IMP4,
ZNRD2, PGLS, TMEM223, NTHL1, COX7A2, PPP1R3F, GTF3C6, TMEM147, NSMCE1, GET3, PRDX5, TACO1, CLTB, PMF1-BGLAP, BUD31, TFPT, PCGF1, PES1, CCDC167, SHLD1, UBE2M, NT5M, UBE2F, HSPBP1, HTRA2,
ZNF622, CATSPER2P1, YJU2, TMEM161A, SELENOS, FARSA, HSF2BP, PCSK4, KRABD1, C1orf50, SPMIP6, ZNF74, STOML2, GSTP1, ASL, DDX54, RAD23A, NCAPH2, C16orf95, ESS2, PKIG, CHURC1-FNTB, DYRK4, PPP4C, NUBP1,
PUSL1, HYLS1, PRPF4, RRP36, NOC4L, PPIB, PTPMT1, SGTA, SNX17, HYAL3, RHOC, MRPS11, DCPS, TIMM13, ZNF222, AC002310.11, ZBTB49, RIBC1, CCNP, C8G, GTF2F1, RPL28, HDDC2, MRPS15, PRCC,
ZNF764, KATNB1, ATP5MF-PTCD1, TSEN34, CIAO3, MRPL39, LRWD1, ELL3, PPAN, ETFB, THOC6, RPS16, MRPL47, PARD6A, CASTOR1, CCDC22, NFKBIB, ATP6V0C, NHEJ1, CATSPER3, PRRG2, LRRC45, ECSIT, MLST8, WDR25,
S100A6, GLIS1, TARBP2, POP5, TSKS, SAAL1, MON1A, YRDC, EIPR1, JOSD2, ART5, GMDS, CREB3, C19orf47, MRM3, TRAPPC2L, TMEM39B, RFT1, SCAMP3, DCP1B, PYCR2, BCL2L12, TMEM38A, STK32C, GALK1,
SDF2L1, JMJD4, QPCTL, LHPP, LRRC56, MPHOSPH6, ZHX1-C8orf76, ST3GAL4, GUK1, DRP2, FDXACB1, MUL1, DNAJA3, KRT77, INTS9, HAUS8, TBATA, SCYL1, YWHABP2, THOP1, TG, TTLL11, LONP1, SGF29, FUZ,
RHBDD3, SMUG1, BLVRB, TOR2A, PSMB7, DEAF1, CTD-2583A14.10, NTMT1, AP1S1, DHX40P1, AC068533.7, DALRD3, CDK20, ZDHHC12, DHRS13, TRAF3IP2, SAMM50, NSMCE2, GABRD, MRPL4, GMPPA, SAE1, IL34, PROSER2, CCDC62,
GORASP2, TOP1MT, AC002985.3, MAPKAPK2, ZNF346, RABAC1, CCDC102A, COPE, ABLIM2, NT5C3AP1, HROB, RUVBL2, PQBP1, RASAL1, UROD, ADPRS, SLC25A3, BAD, PDRG1, MAEL, NECAB3, TUFM, RP11-169K16.8, ARMC6, RP5-874C20.8,
PACSIN3, MPO, ZBTB17, ATP6V0D1, TXNRD2, ATRIP, DDX41, SPEM1, C6orf118, ZNF446, ANAPC15, SLC25A17, WFDC9, UQCR10, RNF183, USP39, ZNF775, TFB2M, PSME3, CTD-2026G22.1, ATAD3A, GFRA3, ZMAT2, RP3-369A17.6, SUGCT,
PYDC1, VASP, ROGDI, POMGNT1, KHK, NDUFV2, CABYR, UQCC4, ERAL1, GAMT, TCN1, MROH2B, APOBEC3H, TMEM59, CEACAM5, ADA, TMEM53, ACTR1A, GCAT, PLEKHA4, ST6GALNAC4, GPS1, ACP2, DUS3L, GAL3ST1,
TCFL5, TIMM44, ALKBH3, PEDS1, SPA17, EVI5L, NOP16, LYLDT1, ZNF282, ZDHHC1, NME6, EIF2B3, TRPT1, ZNF593, NDUFV1, EPN1, TCEA2, TLE6, AC074141.1, CCDC124, RASL10B, FDX2, TSPAN17, APBA3, SUGP1
